Organism: Sus scrofa
Source: Gene Ontology annotations
Aspect: molecular function
Evidence codes: IBA biological aspect of ancestor; IEA electronic annotation

Genes annotated directly: enables, IBA; IEA (5):
DYNLT2B, DNAAF5, DYNLRB2, DNAAF6, BICD1

Genes annotated directly: enables, IEA (14):
- A0A287AT10
- DNAH10
- DNAH14
- DNAH2
- DNAH3
- DNAH5
- DNAH7
- DNAH8
- DYNC1H1
- DYNC2H1
- DYNLRB1
- HTT (huntingtin)
- SPTBN5 (spectrin beta, non-erythrocytic 5)
- TRIM58 (tripartite motif containing 58)

Genes annotated directly: enables, IEA; IBA (6):
- DNAH1
- DNAH11
- DNAH12
- DNAH17
- DNAH6
- DNAH9

Genes annotated directly: enables, IBA (6):
- DYNLT2
- DYNLT5
- DYNLT4
- DYNLT1
- DYNLL2
- DYNLT3

GO term: dynein intermediate chain binding
Binding to an intermediate chain of the dynein complex.
Identifier: GO:0045505
Parent terms: is a protein binding
